tRNA processing
Danio rerio, ZFIN single-gene phenotypes, by affected structure or process

The process in which a pre-tRNA molecule is converted to a mature tRNA, ready for addition of an aminoacyl group.

Identifier: GO:0008033
Synonyms: tRNA maturation
Parent terms: is a RNA processing; is a tRNA metabolic process
Child terms with annotated genes: tRNA modification (1); mitochondrial tRNA processing (1)
Aspect: biological process

Genes whose perturbation gives this phenotype (1):
- trnt1 (tRNA nucleotidyl transferase, CCA-adding, 1): (disrupted) WT + MO1-trnt1 ZDB-PUB-151024-2

Further genes annotated to more specific terms (1):
trmu
